ZNF10 (zinc finger protein 10)
Homo sapiens, ChEA3 tissue library, heart

Content: genes co-expressed with the factor in samples of this tissue

Co-expressed genes (300):
ZNF20, PARP1P1, RP11-889L3.1, VDAC1P5, PF4V1, LAT2, REDIC1, CPB1, SNRPCP3, MGAT5B, CSTPP1, CTD-2369P2.10, TRDMT1, RGS11, GJB4, CCDC149, PINX1, ZNF667, BROX, KIAA1549, TMEM119, TSPAN10, MAD2L1BP, PRPS2, CYP20A1,
CCDC162P, LGR6, NRG2, NCBP2AS2, FUNDC1, IRAG2, RUNDC1, ZNF175, RFC2, DOLPP1, SVIP, LSAMP, RPUSD3, ZNF335, BRCA1, PNPT1, DEDD2, PIP4K2A, SCLT1, DNAAF5, NCK2, UXS1, FBXL4, ZNF641, TMEM168,
CEP120, TRIM41, WDR41, LRP2BP, PLEKHG4B, EFNA5, MYLIP, IMPA2, MCU, H2AC18, REV1, EGR3, LEPR, CMIP, RNF220, PDCD5, MED16, MRPL4, EMC3, WASF1, GTF3C5, BRD9, NSRP1, KLHL25, AC240274.1,
UBE2E3, TRIP11, PDCD4, STK4, ARHGAP10, SH3BGRL, EIF2AK2, STAU2, NRAS, C5orf24, H2BC4, PPM1L, RGS18, NEDD8, FNDC3A, TSPAN14, UPF1, FYTTD1, ST3GAL6, PGRMC1, EMC1, G3BP1, GNG11, BCAP29, KNL1,
HYCC1, ITFG1, SENP3, AC113404.1, PPBP, MTND5P10, BTBD2, KIF2A, FTH1P2, HMBOX1, ALMS1, MINK1, PTPRJ, TAB2, GPR22, ITGB3, CLOCK, GAN, F13A1, HNRNPUL2-BSCL2, ATF7, MAP3K7CL, FNIP2, BIRC5, DMTN,
OST4, YIPF4, BEX3, DOCK8, TPX2, RAB6A, GPBP1L1, H2AZ2, CAVIN2, SPNS1, ZNF292, SH3BP4, DNM1L, F11R, BCLAF1, HMGCS1, SLC44A2, FAM78A, MATR3, ZFAND5, GOSR1, FTO, LUC7L2, NFAT5, DCP2,
RBBP4, EIF3M, NPEPPS, MAPRE2, MRPS7, TUBA4A, TPR, USP33, RAD23B, TMEM59, MORN4, XPO1, TRAM1, TGFB1, YWHAZ, TAX1BP1, SND1, TMEM182, BCL2L1, LARP1, EIF4G3, ITGA2B, RUFY1, VDAC3, EIF4EBP2,
CDC5L, YWHAQ, RBM20, TM4SF1, ILF3, TXLNA, KAT6A, ABL2, PPP1R12A, PTGS1, SAT1, BLTP3A, HNRNPH1, GNAI3, NCKAP1, C3orf62, PTEN, IQGAP1, CALM3, ECE1, HINT3, ZC3HAV1, NCOA4, TLN1, LPP,
TMSB4X, MAGED1, UBAP2L, MAPK9, MIPOL1, ZNF75A, MAP1B, SEC61A1, RP11-722G7.1, MBNL1, TUBB4B, RHOA, PPP2R1A, VMP1, ERICH3, RAF1, MTRNR2L4, TAGLN2, ATP5MC3, SCAND3, CCNL1, USP9YP21, RPLP0P2, RPL32P1, ADCY9,
MT-ND5, CTD-3057O21.1, RP11-54O7.10, RP11-270F18.2, RP11-725G5.3, TRMT112P2, MT-ND4L, RP11-326A13.3, MT-ND6, MRPL51P2, RP1-180M12.1, RP11-409K20.7, RPL26, RPS20P20, C1GALT1P3, AC073387.2, OR6K3, TUBB1, SUN5, MTND5P8, MTCO1P27, MTCO3P17, CTD-2108O9.4, AC008850.3, ASTL,
RP11-348H3.4, NOP56, PIGFP1, OR6N1, AC004004.2, RPS3AP3, RSL24D1P5, CYCSP26, ENSAP1, RP11-744O11.2, AP000445.1, RP11-757G14.3, FAM90A13, RP3-461F17.2, RP11-58O3.1, RP11-667M19.4, DEFB119, RP11-517B11.6, SGO1P1, CIAO2AP1, RP11-98H4.1, SEPTIN7P5, MT-ND2, MTND3P13, MTND3P12,
RP11-129O7.2, RP11-118M12.2, RP11-409K15.1, OR5B17, RPS15AP16, RP11-253I19.4, RP11-242C24.3, TRAJ20, NDUFB4P10, ALDH7A1P3, SNRPCP11, VN1R76P, MTND5P6, CTD-2619J13.1, MMP26, RP11-50I19.1, RP11-137L10.5, RP11-69I13.1, MAGEB6, MAGEA1, RP11-58H15.3, PDHA2, MTND6P32, MRPS21P8, MIX23P5
